Organism: Homo sapiens
Source: miEAA, NPInter mature

microRNAs (17):
hsa-miR-103a-2-5p, hsa-miR-107, hsa-miR-1197, hsa-miR-127-3p, hsa-miR-1286, hsa-miR-15a-3p, hsa-miR-15b-3p, hsa-miR-16-1-3p, hsa-miR-18a-3p, hsa-miR-18b-3p, hsa-miR-195-3p, hsa-miR-2355-5p, hsa-miR-3173-3p, hsa-miR-424-3p, hsa-miR-4310, hsa-miR-497-3p, hsa-miR-922

microRNA set: CD1E
